# KDM2A (lysine demethylase 2A)

Organism: Homo sapiens
Source: ChEA3, GTEx co-expression library
Content: the 300 genes whose expression follows the factor's most closely across GTEx samples

Co-expressed genes (300):
BRD1, BAZ2A, DCAF15, ARID2, BRPF1, QRICH1, UBN1, TYSND1, PHF8, SETD1A, SRRT, CNTROB, MBTD1, FBRS, CNOT1, ATXN2L, USP42, GPBP1L1, NUP188, KDM5B, MBD1, UPF1, RALGPS2, SMG7, ANKLE2,
NFRKB, PLAGL2, EP300, TRIM28, KRI1, MSH5, DCTN6, CRAMP1, PHRF1, SCAF4, SF1, CMTR1, GEMIN4, SETX, DOT1L, PPP4R3A, CHTF18, STK35, SNRNP200, ZNF212, TRAPPC8, R3HCC1L, USP7, CCAR2, SETDB1,
ZNF574, DDX39A, ZNF707, BRD2, KDM5A, LRCH4, STRN4, NR6A1, NUP214, NFATC2IP, PCNX3, RFWD3, ZMYM2, TAF4, BRME1, PLEKHG4, EHMT1, SENP1, KDM1A, CDK12, RAE1, NUP98, PAQR7, EDC4, UBR4,
CBX2, MED26, TMEM126B, DUS3L, SRCAP, ZNF646, MMS19, GPC2, GGA1, CSNK1G1, MOCS2, SMPD2, ATRIP, ANAPC2, PABPC1, PARK7, KANSL1, DCAF5, MOV10, XRCC6, RNF19B, CPSF1, BAG6, NELFA, ARFGEF1,
LMBR1L, ESPN, JARID2, ZMYND19, STAG3, HORMAD1, DCAF4L1, TRIM13, HAUS5, EZH2, SF3A2, AACSP1, WDR90, CNTRL, MEPCE, DMRTC2, SMC1B, PRAME, TEX101, EYA3, TCF3, MDC1, SMC6, TOPAZ1, MAGEC1,
EWSR1, MAGEC2, PASD1, MEI1, ASZ1, SF3A1, DCAF4L2, SYCP1, ANKMY1, TSPYL6, SYCP3, DNHD1, POLR2K, RNF17, ZCWPW1, SZT2, DPEP3, PHF13, EDC3, RBMXL3, PKMYT1, PDZD11, ANKRD31, MAJIN, MEIOSIN,
ACTR5, MAGEA4, DAZAP1, MEIOB, ZDHHC3, TSSK3, TEX14, CTCFL, DAZL, PRDM9, PRR23A, ILF3, PIAS4, SYCP2, DCST2, STK31, PROSER3, RNF40, DMRT1, TPR, RBM44, RNF168, KASH5, SSX3, FMR1NB,
EID1, TFDP3, PRPF8, MAGEB2, CREBBP, DHX16, GATAD2A, RAD51AP2, DIS3L2, CCDC172, WDR33, ZC3H18, ANAPC13, C18orf63, PRRC2A, MAGEB6, ANHX, MLLT10, MAGEA3, EP400, GLE1, SPO11, DCST1, TERB1, DTX2,
PLPBP, TAF7L, ACTL8, MAP3K14-AS1, TDRG1, TDRD12, NSD1, TRIP12, CSNK2A2, PPP4R3C, TESMIN, ZNF541, ACIN1, LIG3, TRAM2-AS1, SAP130, FANCD2, LINC02367, ZBTB35, CNOT10, KMT2D, LOH12CR2, SBNO1, HNRNPL, RBM46,
MAGEA1, ATXN7L1, ESX1, LINC01206, HPF1, TBP, DDX4, TKTL1, UTP18, POLE, C5orf58, C5orf47, FKBP6, ARL4A, TRIM60, MOV10L1, SFMBT1, MAGEA11, PIWIL2, PAGE1, KCTD19, PRR23B, DNAH8, ZNF516, RETREG3,
STK11IP, TEX19, DMRTB1, CCHCR1, MAGEB1, GAPVD1, SLC25A31, TMEM230, MRGBP, TCF20, KNTC1, WDR62, DCAF1, CSNK1G2, SRRM2-AS1, KDM6A, FANCA, TDRD1, MAGEB4, LUZP4, GIGYF2, ADNP, TDRD6, MAGEA6, CNTD1,
DDX43, EID3, AP1G1, MRPS14, ZNF473, CENPU, MORC1, ADAD2, COX6B2, RHEB, GIGYF1, ARID1A, MAGEA10, SUPT5H, TCAM1P, TUBB4B, ARMCX3, ZNF729, PNMA6E, HORMAD2, CENPT, DGCR8, PAGE5, TTC7A, FOXR2
